Organism: Mus musculus
Source: miEAA, KEGG mature

microRNAs (221):
mmu-miR-466b-3p, mmu-miR-1192, mmu-miR-136-5p, mmu-miR-669o-3p, mmu-miR-590-3p, mmu-miR-124-3p, mmu-miR-340-5p, mmu-miR-466l-3p, mmu-miR-3572-3p, mmu-miR-9-5p, mmu-miR-27a-3p, mmu-miR-1195, mmu-miR-429-3p, mmu-miR-1970, mmu-miR-875-5p, mmu-miR-876-5p, mmu-miR-142a-3p, mmu-let-7b-5p, mmu-miR-30a-5p, mmu-miR-499-5p, mmu-miR-223-3p, mmu-miR-3082-3p, mmu-miR-1898, mmu-miR-291b-3p, mmu-miR-122-5p,
mmu-miR-3470b, mmu-miR-466f-3p, mmu-miR-27b-3p, mmu-miR-23b-3p, mmu-miR-126a-3p, mmu-miR-450b-5p, mmu-miR-17-5p, mmu-miR-1a-3p, mmu-miR-1b-5p, mmu-miR-875-3p, mmu-miR-1894-3p, mmu-miR-24-3p, mmu-miR-302a-3p, mmu-miR-208a-3p, mmu-miR-98-5p, mmu-miR-5101, mmu-miR-467g, mmu-miR-16-5p, mmu-miR-125b-5p, mmu-miR-296-3p, mmu-miR-669m-3p, mmu-miR-101a-3p, mmu-miR-200c-3p, mmu-miR-410-5p, mmu-miR-106a-5p,
mmu-miR-135a-2-3p, mmu-miR-208a-5p, mmu-miR-709, mmu-miR-877-5p, mmu-miR-5125, mmu-miR-141-3p, mmu-miR-362-3p, mmu-miR-17-3p, mmu-miR-1843b-5p, mmu-miR-297b-3p, mmu-miR-320-3p, mmu-miR-210-3p, mmu-miR-1198-5p, mmu-miR-466a-5p, mmu-miR-1264-3p, mmu-miR-29b-1-5p, mmu-miR-200b-3p, mmu-miR-204-5p, mmu-miR-221-3p, mmu-miR-199a-3p, mmu-miR-669b-5p, mmu-miR-181a-5p, mmu-miR-29b-3p, mmu-miR-26a-5p, mmu-miR-541-5p,
mmu-miR-467f, mmu-miR-497a-5p, mmu-miR-211-5p, mmu-miR-3473a, mmu-miR-30d-5p, mmu-miR-706, mmu-let-7e-5p, mmu-miR-758-3p, mmu-miR-199a-5p, mmu-miR-146a-5p, mmu-miR-23b-5p, mmu-miR-3064-5p, mmu-miR-466i-3p, mmu-miR-335-3p, mmu-miR-146b-5p, mmu-miR-669a-3-3p, mmu-miR-3065-5p, mmu-miR-214-3p, mmu-miR-511-3p, mmu-miR-18b-5p, mmu-miR-31-5p, mmu-miR-449a-5p, mmu-miR-29c-3p, mmu-miR-149-5p, mmu-miR-376b-3p,
mmu-miR-1b-3p, mmu-miR-329-3p, mmu-miR-3098-3p, mmu-miR-873a-5p, mmu-miR-878-5p, mmu-miR-451a, mmu-miR-466d-3p, mmu-miR-33-5p, mmu-miR-491-5p, mmu-miR-30b-5p, mmu-miR-1904, mmu-miR-712-5p, mmu-miR-181c-3p, mmu-miR-1187, mmu-miR-182-5p, mmu-miR-466k, mmu-miR-103-3p, mmu-miR-145a-5p, mmu-miR-5110, mmu-miR-7a-1-3p, mmu-miR-185-5p, mmu-miR-3086-3p, mmu-miR-3089-5p, mmu-miR-425-5p, mmu-miR-466l-5p,
mmu-miR-19b-3p, mmu-miR-15a-5p, mmu-miR-140-5p, mmu-miR-692, mmu-miR-1896, mmu-miR-466o-3p, mmu-miR-139-5p, mmu-miR-150-5p, mmu-miR-466e-3p, mmu-miR-544-3p, mmu-miR-384-5p, mmu-miR-130b-3p, mmu-miR-381-3p, mmu-miR-301b-3p, mmu-miR-342-5p, mmu-miR-126a-5p, mmu-miR-503-5p, mmu-miR-222-3p, mmu-miR-330-5p, mmu-miR-18a-5p, mmu-miR-181b-5p, mmu-miR-195a-5p, mmu-miR-143-3p, mmu-miR-298-5p, mmu-miR-466i-5p,
mmu-miR-466q, mmu-miR-466p-3p, mmu-miR-208b-3p, mmu-miR-3085-3p, mmu-miR-669a-3p, mmu-miR-3095-5p, mmu-miR-3105-3p, mmu-miR-297a-5p, mmu-miR-30e-5p, mmu-miR-669c-3p, mmu-miR-196a-5p, mmu-miR-466m-3p, mmu-miR-351-5p, mmu-miR-1955-3p, mmu-miR-3102-3p, mmu-miR-1943-5p, mmu-miR-741-3p, mmu-miR-466e-5p, mmu-miR-105, mmu-miR-324-3p, mmu-miR-125b-2-3p, mmu-miR-196b-5p, mmu-miR-694, mmu-miR-497b, mmu-miR-2136,
mmu-miR-29a-3p, mmu-miR-27a-5p, mmu-miR-29b-2-5p, mmu-miR-125a-5p, mmu-miR-7a-2-3p, mmu-miR-7b-5p, mmu-miR-140-3p, mmu-miR-377-3p, mmu-miR-200a-3p, mmu-miR-378a-3p, mmu-miR-106b-5p, mmu-miR-486a-5p, mmu-miR-362-5p, mmu-miR-466p-5p, mmu-miR-5127, mmu-miR-669f-3p, mmu-miR-133a-3p, mmu-miR-1897-5p, mmu-miR-3057-5p, mmu-miR-20a-5p, mmu-miR-224-5p, mmu-miR-375-3p, mmu-miR-495-3p, mmu-miR-19a-3p, mmu-miR-467a-5p,
mmu-miR-466d-5p, mmu-miR-155-5p, mmu-miR-206-3p, mmu-miR-466a-3p, mmu-miR-30c-5p, mmu-miR-20b-5p, mmu-miR-93-5p, mmu-miR-203-3p, mmu-miR-882, mmu-let-7i-5p, mmu-miR-466n-3p, mmu-miR-138-5p, mmu-miR-23a-3p, mmu-miR-1934-5p, mmu-miR-129-5p, mmu-miR-539-3p, mmu-miR-34a-5p, mmu-miR-7578, mmu-miR-599, mmu-miR-344f-3p, mmu-miR-466c-3p

microRNA set: AGE-RAGE signaling pathway in diabetic complications
